# RP5-1050D4.3

Organism: Homo sapiens
Source: miEAA, NPInter precursor

microRNAs (1):
hsa-mir-194-2
